# PE(20:4(8Z,11Z,14Z,17Z)/20:2(11Z,14Z))

Organism: Homo sapiens
Source: Harmonizome dataset HMDB Metabolites of Enzymes
Set type: metabolite
Association: protein-metabolite associations by manual literature curation
Measurement: association by literature curation

Genes (42):
ABHD4, ATP10A, ATP10B, ATP10D, ATP11A, ATP11B, ATP11C, ATP8A1, ATP8A2, ATP8B1, ATP8B2, ATP8B3, ATP8B4, ATP9A, CEPT1, NAPEPLD, PEBP1, PEBP4, PEMT, PISD, PLA2G10, PLA2G12B, PLA2G1B, PLA2G2D, PLA2G2E,
PLA2G2F, PLA2G3, PLA2G4A, PLA2G4B, PLA2G5, PLA2G6, PLD1, PLD2, PLD3, PLD4, PLSCR1, PLSCR2, PLSCR3, PLSCR4, PLSCR5, PLTP, SELENOI

Link: http://www.hmdb.ca/metabolites/HMDB09429
